# positive regulation of branching involved in ureteric bud morphogenesis

Organism: Gallus gallus
Source: Gene Ontology annotations
Aspect: biological process
Evidence codes: IEA electronic annotation; ISS sequence or structural similarity

Any process that increases the rate, frequency or extent of branching involved in ureteric bud morphogenesis, the process in which the branching structure of the ureteric bud is generated and organized. The ureteric bud is an epithelial tube that grows out from the metanephric duct. The bud elongates and branches to give rise to the ureter and kidney collecting tubules.

Genes annotated directly (1):
- LHX1 (LIM homeobox 1): involved in, IEA; ISS

Genes annotated directly: involved in, IEA (11):
- NOG (noggin)
- SIX5 (SIX homeobox 5)
- SMO (smoothened, frizzled class receptor)
- AGT (angiotensinogen)
- GREM1 (gremlin 1, DAN family BMP antagonist)
- LGR4 (leucine rich repeat containing G protein-coupled receptor 4)
- SOX8 (SRY-box 8)
- GDNF (glial cell derived neurotrophic factor)
- AGTR2 (angiotensin II receptor type 2)
- SOX9 (SRY-box 9)
- HOXB7 (homeobox B7)

Identifier: GO:0090190
Parent terms: is a positive regulation of multicellular organismal process; is a regulation of branching involved in ureteric bud morphogenesis; is a positive regulation of morphogenesis of an epithelium
Regulates: positively regulates branching involved in ureteric bud morphogenesis
